mitotic intra-S DNA damage checkpoint signaling
Danio rerio, Gene Ontology annotations

A mitotic cell cycle checkpoint that slows DNA synthesis in response to DNA damage by the prevention of new origin firing and the stabilization of slow replication fork progression.

Identifier: GO:0031573
Synonyms: intra-S DNA damage checkpoint; mitotic intra-S DNA damage checkpoint; signal transduction involved in intra-S DNA damage checkpoint
Parent terms: is a mitotic DNA damage checkpoint signaling
Aspect: biological process
Evidence codes: IBA biological aspect of ancestor; ISS sequence or structural similarity

Genes annotated directly (1):
- tipin (timeless interacting protein): involved in, ISS

Genes annotated directly: involved in, IBA (4):
mre11a, mus81, rad17, rad9a
